Venous cell, Hippocampus
Mus musculus, CellMarker 2.0

Papers: Brain Endothelial Cells Are Exquisite Sensors of Age-Related Circulatory Cues. Cell reports 2020 (PMID 32234477)
Tissue: Hippocampus
Condition: normal

Marker genes (3):
- Slc38a5 (solute carrier family 38, member 5): experiment (PMID 32234477)
- Nr2f2 (nuclear receptor subfamily 2, group F, member 2): experiment (PMID 32234477)
- Vwf (Von Willebrand factor): experiment (PMID 32234477)
